Gene set: IGR37
Species: Homo sapiens
Database: Harmonizome dataset CCLE Cell Line Gene Mutation Profiles
Set type: cell line
Association: gene-cell line associations by mutation of gene in cell line
Measurement: gene mutation by hybrid capture sequencing

Genes (98):
- CSMD3 (CUB and Sushi multiple domains 3)
- MAPKAPK3 (MAPK activated protein kinase 3)
- NTSR1 (neurotensin receptor 1)
- ACACA (acetyl-CoA carboxylase alpha)
- TRPM6 (transient receptor potential cation channel subfamily M member 6)
- PPP3R1 (protein phosphatase 3 regulatory subunit B, alpha)
- NR1H2 (nuclear receptor subfamily 1 group H member 2)
- MAST1 (microtubule associated serine/threonine kinase 1)
- ITK (IL2 inducible T cell kinase)
- EDN1 (endothelin 1)
- FLT1 (fms related receptor tyrosine kinase 1)
- ABL2 (ABL proto-oncogene 2, non-receptor tyrosine kinase)
- BRAF (B-Raf proto-oncogene, serine/threonine kinase)
- TRIM33 (tripartite motif containing 33)
- PRKDC (protein kinase, DNA-activated, catalytic subunit)
- MAPKBP1 (mitogen-activated protein kinase binding protein 1)
- AURKB (aurora kinase B)
- MAPK14 (mitogen-activated protein kinase 14)
- FGFR3 (fibroblast growth factor receptor 3)
- FZD1 (frizzled class receptor 1)
- NCAM1 (neural cell adhesion molecule 1)
- ADAMTS18 (ADAM metallopeptidase with thrombospondin type 1 motif 18)
- VDR (vitamin D receptor)
- PTK6 (protein tyrosine kinase 6)
- GRIA3 (glutamate ionotropic receptor AMPA type subunit 3)
- VEGFC (vascular endothelial growth factor C)
- NIN (ninein)
- EIF4E (eukaryotic translation initiation factor 4E)
- GUCY2C (guanylate cyclase 2C)
- ERC1 (ELKS/RAB6-interacting/CAST family member 1)
- BMPR2 (bone morphogenetic protein receptor type 2)
- NCOA3 (nuclear receptor coactivator 3)
- MEN1 (menin 1)
- PAX3 (paired box 3)
- CDK11B (cyclin dependent kinase 11B)
- PTPRD (protein tyrosine phosphatase receptor type D)
- ALPK3 (alpha kinase 3)
- FANCI (FA complementation group I)
- FN1 (fibronectin 1)
- NR3C1 (nuclear receptor subfamily 3 group C member 1)
- DYRK1A (dual specificity tyrosine phosphorylation regulated kinase 1A)
- PAX7 (paired box 7)
- ILK (integrin linked kinase)
- CHD1 (chromodomain helicase DNA binding protein 1)
- CACNB2 (calcium voltage-gated channel auxiliary subunit beta 2)
- NOTCH4 (notch receptor 4)
- GCK (glucokinase)
- NIPBL (NIPBL cohesin loading factor)
- MAML3 (mastermind like transcriptional coactivator 3)
- NPR1 (natriuretic peptide receptor 1)
- CTBP2 (C-terminal binding protein 2)
- KDSR (3-ketodihydrosphingosine reductase)
- MLLT1 (MLLT1 super elongation complex subunit)
- PIK3C2G (phosphatidylinositol-4-phosphate 3-kinase catalytic subunit type 2 gamma)
- ZNF497 (zinc finger protein 497)
- SLC6A8 (solute carrier family 6 member 8)
- TRIP13 (thyroid hormone receptor interactor 13)
- EGFR (epidermal growth factor receptor)
- CREB3L2 (cAMP responsive element binding protein 3 like 2)
- THBS3 (thrombospondin 3)
- LRP1B (LDL receptor related protein 1B)
- HNF1A (HNF1 homeobox A)
- STK31 (serine/threonine kinase 31)
- TIE1 (tyrosine kinase with immunoglobulin like and EGF like domains 1)
- NUP214 (nucleoporin 214)
- COQ8A (coenzyme Q8A)
- PNCK (pregnancy up-regulated nonubiquitous CaM kinase)
- AKAP9 (A-kinase anchoring protein 9)
- MAP2K1 (mitogen-activated protein kinase kinase 1)
- DOCK3 (dedicator of cytokinesis 3)
- EPHA6 (EPH receptor A6)
- CEP43 (centrosomal protein 43)
- MAF (MAF bZIP transcription factor)
- MYLK (myosin light chain kinase)
- NRK (Nik related kinase)
- FMO4 (flavin containing dimethylaniline monoxygenase 4)
- ADAM28 (ADAM metallopeptidase domain 28)
- ITPR2 (inositol 1,4,5-trisphosphate receptor type 2)
- TP53 (tumor protein p53)
- ALPK2 (alpha kinase 2)
- MAST4 (microtubule associated serine/threonine kinase family member 4)
- EP300 (EP300 lysine acetyltransferase)
- BCL3 (BCL3 transcription coactivator)
- VRK3 (VRK serine/threonine kinase 3)
- NFKB1 (nuclear factor kappa B subunit 1)
- CDK17 (cyclin dependent kinase 17)
- CXCL12 (C-X-C motif chemokine ligand 12)
- CLTCL1 (clathrin heavy chain like 1)
- CPAMD8 (C3 and PZP like alpha-2-macroglobulin domain containing 8)
- AURKC (aurora kinase C)
- TTN (titin)
- SNX19 (sorting nexin 19)
- EHBP1 (EH domain binding protein 1)
- MAP3K14 (mitogen-activated protein kinase kinase kinase 14)
- PTCH2 (patched 2)
- XPO4 (exportin 4)
- MAP3K1 (mitogen-activated protein kinase kinase kinase 1)
- DRD2 (dopamine receptor D2)
